A3KAW HAEMATOPOIETIC AND LYMPHOID TISSUE
Homo sapiens, Enrichr library Cancer Cell Line Encyclopedia

Set type: genes highly expressed in a cancer cell line relative to other lines
Resource: https://portals.broadinstitute.org/ccle/home

Genes (234):
ACTL8, ADAMTS20, AFF1, AGO1, AGRP, AMPD1, ANKRD30A, APOBEC4, ARHGEF15, ASPG, ATP1B4, B4GALT3, BMP8B, BRDT, BTG4, C3AR1, C5orf47, C5orf58, CALN1, CASKIN1, CCDC116, CCDC181, CCDC34, CCR2, CD160,
CD247, CD28, CD4, CEP128, CFAP107, CFAP74, CHRD, CLEC2L, CORIN, COX10, CTRL, CYBC1, DCAF4L1, DCC, DEFB129, DENND2C, DIRAS3, DISP3, DKFZP434A062, DNAAF1, DNAAF5, DNAAF6, DOK2, DRC9, DSCR4,
DUS2, EFHC2, ELL, ERN1, FAM209A, FBP1, FCRL5, FER1L5, FGF16, FLCN, FMR1NB, FOXH1, FOXJ1, GABRG3, GALR2, GBA3, GLB1L3, GMNC, GPR171, GPRIN3, HAPLN2, HBE1, HMGB4, HORMAD1, HPSE2,
HPYR1, IGF1, IGLV3-1, IKZF3, IL10, IL12A, IL18RAP, IL2RB, INS, INSL6, IRF4, ITGB1BP2, JCHAIN, JPH3, JSRP1, KCNK13, KLK14, KRTAP11-1, KRTAP4-6, LHX8, LILRP2, LINC00290, LINC00309, LINC00901, LOC100128909,
LOC100128993, LOC100130452, LOC100131733, LOC100505606, LOC100505727, LOC100505947, LOC100506238, LOC100506251, LOC100506252, LOC100506659, LOC100506681, LOC100506767, LOC100507034, LOC100507114, LOC100507162, LOC145845, LOC283089, LOC283738, LOC284933, LOC338588, LOC338862, LOC339166, LOC390940, LOC441009, LOC441601,
LOC644714, LOC729173, LOC730441, LTK, LYZL6, MAGEA4, MC1R, MC2R, MEI1, MGC12916, MS4A5, MYCBPAP, MZB1, NAA11, NPFFR2, OOEP, OR14J1, OR1J4, OR51B4, OR51I1, OTUD5, P2RY4, P2RY6, PACSIN1, PAGE1,
PASD1, PCDHGA9, PDIA2, PGK2, PHC3, PHYHIP, PIK3CG, PIM2, PLAAT2, PMCHL1, PPIE, PPP1R2, PRDM1, PRDM8, PROK2, PROP1, PRRG3, PRSS55, RGS8, RNF148, RNF213, ROR2, RORA, RPP14, SAGE1,
SEBOX, SELPLG, SETDB2, SLC19A4P, SLC22A31, SLC38A5, SNX18, SPATA31E1, SPESP1, SPINK2, SPP2, SRGAP3-AS2, SRP68, SSTR3, SSX1, STARD6, STOML3, STX11, SYCE1, TAAR2, TAS2R7, TAT, TBX21, TENT5C, TEX11,
TEX13B, TEX19, TFRC, THPO, TKTL1, TMC1, TNFRSF17, TOR3A, TSPYL6, TSSK1B, TUBA3C, TXNDC11, TXNL4B, TYRO3, UHMK1, UNC13C, USP2, UTP3, VENTX, WNT11, XK, YWHAEP7, ZBTB32, ZBTB40, ZFP42,
ZFP57, ZIM3, ZNF101, ZNF208, ZNF257, ZNF541, ZNF750, ZNF835, ZNF876P
